decreased compact bone thickness
Mus musculus, Mouse Genome Informatics, Mammalian Phenotype annotations of single-gene genotypes

thinner than normal superficial layer of compact bone

Identifier: MP:0000135
Synonyms: decreased cortical bone thickness; reduced compact bone thickness; reduced cortical bone thickness; thin compact bone; thin cortical bone
Parent terms: is a abnormal compact bone thickness
Child terms with annotated genes: decreased femur compact bone thickness (16)

Genes whose perturbation gives this phenotype (76):
- 917M (917M): 917M/917M PMID:15883645
- Akr1a1 (aldo-keto reductase family 1, member A1): Akr1a1<Gt(OST222400)Lex>/Akr1a1<Gt(OST222400)Lex> PMID:20410296
- Ank (progressive ankylosis): Ank<tm1.1Kng>/Ank<tm1.1Kng> PMID:17186460
- Bgn (biglycan): Bgn<tm1Mfy>/Y PMID:9731537
- Ccdc154 (coiled-coil domain containing 154): Ccdc154<ntl>/Ccdc154<ntl> PMID:20121924
- Clcn7 (chloride channel, voltage-sensitive 7): Clcn7<tm1.1Mawa>/Clcn7<+> PMID:28942122
- Cldn18 (claudin 18): Cldn18<tm1Lex>/Cldn18<tm1Lex> PMID:23299504
- Cnot3 (CCR4-NOT transcription complex, subunit 3): Cnot3<tm1.1Tya>/Cnot3<+> PMID:24550297
- Col1a1 (collagen, type I, alpha 1): Col1a1<m1Btlr>/Col1a1<m1Btlr> PMID:28916811; Col1a1<M1Jrt>/Col1a1<+> PMID:26277094
- Col1a2 (collagen, type I, alpha 2): Col1a2<oim>/Col1a2<oim> PMID:8446583; Col1a2<tm1.1Mcbr>/Col1a2<+> PMID:19594296
- Creb3l1 (cAMP responsive element binding protein 3-like 1): Creb3l1<tm1Kaim>/Creb3l1<tm1Kaim> PMID:19767743
- Csf1 (colony stimulating factor 1 (macrophage)): Csf1<tm1.2Sabw>/Csf1<tm1.2Sabw> PMID:21958845
- Csf1r (colony stimulating factor 1 receptor): Csf1r<tm1Ers>/Csf1r<tm1Ers> PMID:15312244
- Ctns (cystinosis, nephropathic): Ctns<tm1Antc>/Ctns<tm1Antc> PMID:12370309
- Dll3 (delta like canonical Notch ligand 3): Dll3<pu-J>/Dll3<pu-J>
- Eif2ak3 (eukaryotic translation initiation factor 2 alpha kinase 3): Eif2ak3<tm1Drc>/Eif2ak3<tm1Drc> PMID:11997520
- Esr1 (estrogen receptor 1 (alpha)): Esr1<tm1.1Lja>/Esr1<+> PMID:16234973; Esr1<tm1.1Lja>/Esr1<tm1.1Mma> PMID:16234973
- F2r (coagulation factor II thrombin receptor): F2r<tm1Ajc>/F2r<tm1Ajc> PMID:25460576
- Fam20c (FAM20C, golgi associated secretory pathway kinase): Fam20c<tm1Lex>/Fam20c<tm1Lex> PMID:22732358
- Fgf23 (fibroblast growth factor 23): Fgf23<tm1Blan>/Fgf23<tm1Blan> PMID:17123805
- Fgfr3 (fibroblast growth factor receptor 3): Fgfr3<tm2Schl>/Fgfr3<tm2Schl> PMID:17360456
- Fig4 (FIG4 phosphoinositide 5-phosphatase): Fig4<plt1>/Fig4<plt1> PMID:23623387
- Flnb (filamin, beta): Flnb<Gt(BGB085)Byg>/Flnb<Gt(BGB085)Byg> PMID:17360453
- Fzd9 (frizzled class receptor 9): Fzd9<tm1Uta>/Fzd9<tm1Uta> PMID:21402791; Fzd9<tm1Uta>/Fzd9<+> PMID:21402791
- Galc (galactosylceramidase): Galc<twi>/Galc<twi> PMID:20441793
- Gna11 (guanine nucleotide binding protein, alpha 11): Gna11<em1Mman>/Gna11<em1Mman> PMID:28194446
- Gulo (gulonolactone (L-) oxidase): Gulo<sfx>/Gulo<sfx> PMID:11062347; Gulo<sfx-2J>/Gulo<sfx-2J>
- Iapp (islet amyloid polypeptide): Iapp<tm1Sgm>/Iapp<tm1Sgm> PMID:14970190; Iapp<tm1Sgm>/Iapp<+> PMID:14970190
- Ifitm5 (interferon induced transmembrane protein 5): Ifitm5<tm1Pmof>/Ifitm5<tm1Pmof> PMID:28880886
- Ifngr1 (interferon gamma receptor 1): Ifngr1<tm1Agt>/Ifngr1<tm1Agt> PMID:21308779
- Ighm (immunoglobulin heavy constant mu): Ighm<tm1Cgn>/Ighm<tm1Cgn> PMID:17202317
- Il6 (interleukin 6): Il6<tm1Poli>/Il6<tm1Poli> PMID:8131749
- Il6st (interleukin 6 signal transducer): Il6st<tm1Ern>/Il6st<tm1Ern> PMID:14755335
- Inpp5d (inositol polyphosphate-5-phosphatase D): Inpp5d<tm1Rkh>/Inpp5d<tm1Rkh> PMID:12161749
- Irak3 (interleukin-1 receptor-associated kinase 3): Irak3<tm1Flv>/Irak3<tm1Flv> PMID:15809356
- Irs1 (insulin receptor substrate 1): Irs1<tm1Tka>/Irs1<tm1Tka> PMID:10749573
- Isg15 (ISG15 ubiquitin-like modifier): Isg15<tm1Kpk>/Isg15<tm1Kpk> PMID:21402791
- Kitl (kit ligand): Kitl<Sl>/Kitl<Sl-d> PMID:15765184
- Kl (klotho): Kl<kl>/Kl<kl> PMID:9363890; Kl<kl>/Kl<kl> PMID:10430604
- Klf10 (Kruppel-like transcription factor 10): Klf10<tm1Sub>/Klf10<tm1Sub> PMID:16876494
- Lmna (lamin A): Lmna<tm1.1Otin>/Lmna<tm1.1Otin> PMID:22030750
- Mchr1 (melanin-concentrating hormone receptor 1): Mchr1<tm1Ohl>/Mchr1<tm1Ohl> PMID:15147966
- Mims1 (mitochondrial inner membrane scaffold 1): Fam210a<tm1b(EUCOMM)Wtsi>/Fam210a<+> PMID:29618611
- Msx2 (msh homeobox 2): Msx2<tm1Rilm>/Msx2<tm1Rilm> PMID:10742104
- Ncor2 (nuclear receptor co-repressor 2): Ncor2<tm1Rev>/Ncor2<tm1Rev> PMID:24191050
- Nfix (nuclear factor I/X): Nfix<tm1Aes>/Nfix<tm1Aes> PMID:17353270
- Nlrp3 (NLR family, pyrin domain containing 3): Nlrp3<tm3.1Hhf>/Nlrp3<+> PMID:22558291
- Notch2 (notch 2): Notch2<tm1.1Ecan>/Notch2<+> PMID:26627824; Notch2<tm2.2Ecan>/Notch2<+> PMID:28592489
- Notch3 (notch 3): Notch3<em1Ecan>/Notch3<+> PMID:30042232
- P3h4 (prolyl 3-hydroxylase family member 4 (non-enzymatic)): P3h4<tm1.2Rmr>/P3h4<tm1.2Rmr> PMID:27119146
- Pax8 (paired box 8): Pax8<tm1Pgr>/Pax8<tm1Pgr> PMID:17932107
- Phex (phosphate regulating endopeptidase homolog, X-linked): Phex<Ska1>/Phex<Ska1> PMID:12414538; Phex<Ska1>/Phex<+> PMID:12414538
- Phospho1 (phosphatase, orphan 1): Phospho1<m1Jlm>/Phospho1<m1Jlm> PMID:20684022
- Runx2 (runt related transcription factor 2): Runx2<tm1Ldq>/Runx2<tm1Ldq> PMID:15007057
- Runx3 (runt related transcription factor 3): Runx3<tm1Yg>/Runx3<tm1Yg> PMID:25605327
- Samd4 (sterile alpha motif domain containing 4): Samd4<sunk>/Samd4<sunk>
- Scube2 (signal peptide, CUB domain, EGF-like 2): Scube2<tm1.1Rbya>/Scube2<tm1.1Rbya> PMID:25639508
- Sfrp4 (secreted frizzled-related protein 4): Sfrp4<tm1.1Lex>/Sfrp4<tm1.1Lex> PMID:27355534; Sfrp4<tm1.1Blan>/Sfrp4<tm1.1Blan> PMID:27355534; Sfrp4<tm1.1Lex>/Sfrp4<+> PMID:27355534; 2 more
- Slc30a5 (solute carrier family 30 (zinc transporter), member 5): Slc30a5<tm1Ynak>/Slc30a5<tm1Ynak> PMID:12095919
- Slc39a13 (solute carrier family 39 (metal ion transporter), member 13): Slc39a13<tm1Thir>/Slc39a13<tm1Thir> PMID:18985159
- Snx10 (sorting nexin 10): Snx10<tm1a(EUCOMM)Raba>/Snx10<tm1a(EUCOMM)Raba> PMID:25811986
- Src (src proto-oncogene, non-receptor tyrosine kinase): Src<tm1Sor>/Src<tm1Sor> PMID:1997203
- Suco (SUN domain containing ossification factor): Suco<Gt(KST050)Byg>/Suco<Gt(KST050)Byg> PMID:20440000
- Tcirg1 (T cell, immune regulator 1, ATPase, H+ transporting, lysosomal V0 protein A3): Tcirg1<tm1Ypl>/Tcirg1<tm1Ypl> PMID:10581033
- Terc (telomerase RNA component): Terc<tm1Rdp>/Terc<tm1Rdp> PMID:24626990
- Thra (thyroid hormone receptor alpha): Thra<tm2Jas>/Thra<tm2Jas> PMID:17327419
- Thrb (thyroid hormone receptor beta): Thrb<tm1Olc>/Thrb<tm1Olc> PMID:17327419
- Tle4 (transducin-like enhancer of split 4): Tle4<tm1.2Dasw>/Tle4<tm1.2Dasw> PMID:25153823
- Tmem119 (transmembrane protein 119): Tmem119<tm1Tfur>/Tmem119<tm1Tfur> PMID:22416756
- Tnfrsf11a (tumor necrosis factor receptor superfamily, member 11a, NFKB activator): Tnfrsf11a<tm1Imx>/Tnfrsf11a<tm1Imx> PMID:10500098; Tnfrsf11a<tm1.1Sral>/Tnfrsf11a<tm1.1Sral> PMID:33724536
- Trpv5 (transient receptor potential cation channel, subfamily V, member 5): Trpv5<tm1Bind>/Trpv5<tm1Bind> PMID:14679186
- Tshr (thyroid stimulating hormone receptor): Tshr<hyt>/Tshr<hyt> PMID:17932107
- Vdr (vitamin D (1,25-dihydroxyvitamin D3) receptor): Vdr<tm1Ska>/Vdr<tm1Ska> PMID:9241280
- Wnt16 (WNT family member 16): Wnt16<tm1Lex>/Wnt16<tm1Lex> PMID:22792071
- Wwox (WW domain-containing oxidoreductase): Wwox<tm1Ria>/Wwox<tm1Ria> PMID:18487609; Wwox<tm2.1Ria>/Wwox<tm2.1Ria> PMID:23254685
- Zmpste24 (zinc metallopeptidase, STE24): Zmpste24<tm1Sgy>/Zmpste24<tm1Sgy> PMID:12235369

Further genes annotated to more specific terms (9):
- Arhgap1 (Rho GTPase activating protein 1)
- Bmncr (bone marrow associated noncoding RNA)
- Clec11a (C-type lectin domain family 11, member a)
- Ebf2 (early B cell factor 2)
- Ibsp (integrin binding sialoprotein)
- Pls3 (plastin 3 (T-isoform))
- Ppib (peptidylprolyl isomerase B)
- Slc24a3 (solute carrier family 24 (sodium/potassium/calcium exchanger), member 3)
- Tent5a (terminal nucleotidyltransferase 5A)
